Gene list: adolescent
Species: Homo sapiens
Database: Harmonizome dataset GeneRIF Biological Term Annotations
Set type: biological term
Association: gene-biological term associations from literature-supported statements describing functions of genes
Measurement: association by literature curation

Genes (114):
BDNF, SLC6A3, KISS1, TGFB1, COMT, LOXL1, NPHP3, DLK1, DRD4, MTNR1B, SH3GL1, IL6, IL17RC, PNPLA2, IL5, PNPLA4, ACP5, CHRNA3, IGF1R, MATN1, ATP2A2, AANAT, MTNR1A, KIT, RORA,
NGF, CRP, CD99, GHR, SORBS1, APC, ESR1, PROX1, MAOA, AMH, CALM1, PNPLA5, CALY, INHBB, DRD2, LEP, ATP2A3, CETP, WNT4, ADIPOQ, TIMP2, PITX2, ATP2B4, LYST, AR,
LOX, CRLF2, PANK2, LEPR, LOXL4, EGR1, LCT, SCNN1B, GCG, GPER1, GDNF, CD5, ACE, SOST, MMP3, LBX1, LOXL3, MTHFR, ESR2, CD36, IL6R, TNFRSF11B, ADGRG6, VDR, CASR,
CLSTN2, COL2A1, SPRY4, GHRL, APOE, NHLRC1, CYP17A1, TNF, HTR1B, SOD2, INHA, APOH, CHRNA5, TPH1, IL4, H19, FGF2, EPM2A, RBP4, LAPTM4B, HTR2A, LOXL2, RUNX2, ACTN3, ALB,
TNFSF11, PPARGC1A, CHRM2, GPR50, PER2, PPARD, HTR1A, NTF3, SLC6A4, CYP2A6, KITLG, OPRM1, IGF1, CHRNB4
